MP_ABNORMAL_HEART_VALVE_PHYSIOLOGY
Mus musculus, MSigDB 2026.2.Mm, Mammalian Phenotype Ontology

any functional anomaly of the membranous folds of the heart that prevent reflux of fluid

Exact source: MP:0011926

Members (30):
- Sema3c (sema domain, immunoglobulin domain (Ig), short basic domain, secreted, (semaphorin) 3C)
- Gja1 (gap junction protein, alpha 1)
- Mus81 (MUS81 structure-specific endonuclease subunit)
- Cplane1 (ciliogenesis and planar polarity effector 1)
- Abcc9 (ATP-binding cassette, sub-family C member 9)
- Gata4 (GATA binding protein 4)
- Tnf (tumor necrosis factor)
- Adamtsl2 (ADAMTS-like 2)
- Fbn1 (fibrillin 1)
- Idua (iduronidase, alpha-L)
- Tax1bp1 (Tax1 (human T cell leukemia virus type I) binding protein 1)
- Egfr (epidermal growth factor receptor)
- Hey2 (hairy/enhancer-of-split related with YRPW motif 2)
- Fgfrl1 (fibroblast growth factor receptor-like 1)
- Plce1 (phospholipase C, epsilon 1)
- Klf3 (Kruppel-like transcription factor 3 (basic))
- Nfatc1 (nuclear factor of activated T cells, cytoplasmic, calcineurin dependent 1)
- Cited2 (Cbp/p300-interacting transactivator, with Glu/Asp-rich carboxy-terminal domain, 2)
- Arsb (arylsulfatase B)
- Epha3 (Eph receptor A3)
- Adamts19 (ADAM metallopeptidase with thrombospondin type 1 motif 19)
- Erbb3 (erb-b2 receptor tyrosine kinase 3)
- Galnt1 (polypeptide N-acetylgalactosaminyltransferase 1)
- Ctsl (cathepsin L)
- Rbpj (recombination signal binding protein for immunoglobulin kappa J region)
- Lpo (lactoperoxidase)
- Kcnj8 (potassium inwardly-rectifying channel, subfamily J, member 8)
- Pcnt (pericentrin (kendrin))
- Notch1 (notch 1)
- Lox (lysyl oxidase)
